# Mesencephalic Neoplasms

Organism: Homo sapiens
Source: DisGeNET, curated associations
Class: Neoplastic Process

Associated genes (4):
- CDK4 (cyclin dependent kinase 4): score 0.30; CTD; 1 papers
- CDK6 (cyclin dependent kinase 6): score 0.30; CTD; 1 papers
- CDKN2A (cyclin dependent kinase inhibitor 2A): score 0.30; CTD; 1 papers
- PPM1D (protein phosphatase, Mg2+/Mn2+ dependent 1D): score 0.30; CTD; 1 papers

UMLS: C0751888
